C2orf50
Homo sapiens, miEAA, NPInter mature

microRNAs (9):
- hsa-miR-1291
- hsa-miR-2115-3p
- hsa-miR-3190-5p
- hsa-miR-3202
- hsa-miR-4251
- hsa-miR-4252
- hsa-miR-514b-3p
- hsa-miR-588
- hsa-miR-759
